sensitive to caffeine during vegetative growth (part 2 of 2)
Schizosaccharomyces pombe, PomBase single-locus phenotype annotations

A phenotype observed in the vegetative growth phase of the life cycle in which cells show increased sensitivity to caffeine. Cells stop growing (and may die) at a concentration of caffeine that allows wild type cells to grow.

Identifier: FYPO:0000097
Synonyms: hypersensitive to caffeine during vegetative growth
Parent terms: is a sensitive to DNA damaging agents

Genes whose perturbation gives this phenotype, continued:
- nus1: nus1delta (deletion, cell growth assay) PMID:37787768
- nvj2: nvj2delta (deletion, cell growth assay) PMID:37787768
- nxt3: nxt3delta (deletion, cell growth assay) PMID:37787768
- oct1: oct1delta (deletion, cell growth assay) PMID:37787768
- oga1: oga1delta (deletion, cell growth assay) PMID:37787768; oga1delta (deletion, cell growth assay) PMID:23640107
- ogm1 (ER membrane protein O-mannosyltransferase Ogm1): ogm1delta (deletion, cell growth assay) PMID:37787768; ogm1delta (deletion, cell growth assay) PMID:15948957
- ogm4: ogm4delta (deletion, cell growth assay) PMID:37787768; ogm4delta (deletion, cell growth assay) PMID:15948957
- omh6: omh6delta (deletion, cell growth assay) PMID:37787768
- pab2: pab2delta (deletion, cell growth assay) PMID:37787768
- pabp: pabpdelta (deletion, cell growth assay) PMID:37787768
- pap1: pap1delta (deletion, cell growth assay) PMID:19672306; pap1delta (deletion, cell growth assay) PMID:37787768; pap1delta (deletion, cell growth assay) PMID:8569688
- par1: par1delta (deletion, cell growth assay) PMID:19672306
- pcc1: pcc1delta (deletion, cell growth assay) PMID:37787768
- pck1: pck1delta (deletion, cell growth assay) PMID:19672306
- pck2: pck2delta (deletion, cell growth assay) PMID:37787768
- pdc2: pdc2delta (deletion, cell growth assay) PMID:37787768
- pdk1 (serine/threonine protein kinase Ppk21/Pdk1): pdk1delta (deletion, cell growth assay) PMID:37787768
- pdr16: pdr16delta (deletion, cell growth assay) PMID:37787768
- pds5: pds5delta (deletion, cell growth assay) PMID:37787768
- pef1: pef1delta (deletion, cell growth assay) PMID:37787768
- pek1: pek1delta (deletion, cell growth assay) PMID:19672306; pek1delta (deletion, cell growth assay) PMID:37787768
- pep3: pep3delta (deletion, cell growth assay) PMID:37787768
- pet1 (phosphoenolpyruvate transmembrane transporter Pet1): pet1delta (deletion, cell growth assay) PMID:37787768
- pet117 (Pet117 cytochrome c oxidase assemby protein): pet117delta (deletion, cell growth assay) PMID:37787768
- pfa5 (palmitoyltransferase Pfa5): pfa5delta (deletion, cell growth assay) PMID:37787768
- pfd3: pfd3delta (deletion, cell growth assay) PMID:37787768
- pfd4: pfd4delta (deletion, cell growth assay) PMID:37787768
- pfd5: pfd5delta (deletion, cell growth assay) PMID:37787768
- pfd6: pfd6delta (deletion, cell growth assay) PMID:37787768
- pgl1: pgl1delta (deletion, cell growth assay) PMID:37787768
- pha2: pha2delta (deletion, cell growth assay) PMID:37787768
- pho2: pho2delta (deletion, cell growth assay) PMID:19672306; pho2delta (deletion, cell growth assay) PMID:37787768
- php3: php3delta (deletion, cell growth assay) PMID:37787768
- php5: php5delta (deletion, cell growth assay) PMID:37787768
- pht1: pht1delta (deletion, cell growth assay) PMID:37787768
- pic1: pic1delta (deletion, cell growth assay) PMID:19672306
- pik3: pik3delta (deletion, cell growth assay) PMID:37787768
- pin1: pin1delta (deletion, cell growth assay) PMID:37787768
- pit1: pit1delta (deletion, cell growth assay) PMID:37787768
- pka1: pka1delta (deletion, cell growth assay) PMID:19672306; pka1delta (deletion, cell growth assay) PMID:34114004
- plb1: plb1delta (deletion, cell growth assay) PMID:37787768
- plc1: plc1delta (deletion, cell growth assay) PMID:37787768
- pma2: pma2delta (deletion, cell growth assay) PMID:37787768
- pmc3: pmc3delta (deletion, cell growth assay) PMID:37787768
- pmk1: pmk1delta (deletion, cell growth assay) PMID:19672306; pmk1delta (deletion, cell growth assay) PMID:37787768
- pms1: pms1delta (deletion, cell growth assay) PMID:37787768
- pmt3: pmt3delta (deletion, cell growth assay) PMID:37787768
- png1: png1delta (deletion, cell growth assay) PMID:24463365; png1delta (deletion, cell growth assay) PMID:37787768
- png3: png3delta (deletion, cell growth assay) PMID:37787768
- pof12: pof12delta (deletion, cell growth assay) PMID:37787768
- pof15: pof15delta (deletion, cell growth assay) PMID:37787768
- pof3: pof3delta (deletion, cell growth assay) PMID:19672306; pof3delta (deletion, cell growth assay) PMID:37787768
- pof8 (LARP7 family RNA-binding protein Pof8/Lar7): pof8delta (deletion, cell growth assay) PMID:37787768
- pom1: pom1delta (deletion, cell growth assay) PMID:37787768
- pos5 (NADH kinase Pos5): pos5delta (deletion, cell growth assay) PMID:37787768
- ppa2: ppa2delta (deletion, cell growth assay) PMID:37787768
- ppk14: ppk14delta (deletion, cell growth assay) PMID:37787768
- ppk8: ppk8delta (deletion, cell growth assay) PMID:37787768
- ppr10: ppr10delta (deletion, cell growth assay) PMID:37787768
- ppr2: ppr2delta (deletion, cell growth assay) PMID:37787768
- ppr3: ppr3delta (deletion, cell growth assay) PMID:37787768
- ppr7 (PPR repeat-containing protein Ppr7): ppr7delta (deletion, cell growth assay) PMID:37787768
- ppr8 (PPR repeat-containing protein Ppr8): ppr8delta (deletion, cell growth assay) PMID:37787768
- pre6 (proteasome core particle subunit alpha 4): pre6delta (deletion, cell growth assay) PMID:37787768
- prf1: prf1delta (deletion, cell growth assay) PMID:37787768
- pro1: pro1delta (deletion, cell growth assay) PMID:37787768
- pro2: pro2delta (deletion, cell growth assay) PMID:37787768
- prz1: prz1delta (deletion, cell growth assay) PMID:19672306; prz1delta (deletion, cell growth assay) PMID:37787768
- psg1: psg1delta (deletion, cell growth assay) PMID:37787768
- ptc1: ptc1delta (deletion, cell growth assay) PMID:37787768
- ptc2: ptc2delta (deletion, cell growth assay) PMID:37787768
- ptc4: ptc4delta (deletion, cell growth assay) PMID:37787768
- pub1: pub1delta (deletion, cell growth assay) PMID:24463365; pub1delta (deletion, cell growth assay) PMID:37787768
- pub3 (HECT-type ubiquitin-protein ligase Pub3): pub3delta (deletion, cell growth assay) PMID:37787768
- pud1: pud1delta (deletion, cell growth assay) PMID:37787768
- pus7: pus7delta (deletion, cell growth assay) PMID:37787768
- put2: put2delta (deletion, cell growth assay) PMID:37787768
- pxa1: pxa1delta (deletion, cell growth assay) PMID:37787768
- pxl1: pxl1delta (deletion, cell growth assay) PMID:37787768
- pxr1: pxr1delta (deletion, cell growth assay) PMID:37787768
- pzh1: pzh1delta (deletion, cell growth assay) PMID:37787768; pzh1delta (deletion, cell growth assay) PMID:22343349; pzh1delta (deletion, cell growth assay) PMID:22750657
- qcr8: qcr8delta (deletion, cell growth assay) PMID:37787768
- rad26: rad26delta (deletion, cell growth assay) PMID:37787768
- rad3 (ATR checkpoint kinase Rad3): rad3delta (deletion, cell growth assay) PMID:19672306
- rad31: rad31delta (deletion, cell growth assay) PMID:37787768
- rad50: rad50delta (deletion, cell growth assay) PMID:37787768
- rad51: rad51delta (deletion, cell growth assay) PMID:19672306; rad51delta (deletion, cell growth assay) PMID:37787768
- rad52: rad52delta (deletion, cell growth assay) PMID:37787768
- rad54: rad54delta (deletion, cell growth assay) PMID:19672306
- rad55: rad55delta (deletion, cell growth assay) PMID:37787768
- rad57: rad57delta (deletion, cell growth assay) PMID:37787768
- raf1: raf1delta (deletion, cell growth assay) PMID:37787768
- rav1: rav1delta (deletion, cell growth assay) PMID:37787768
- rav2 (RAVE complex subunit Rav2): rav2delta (deletion, cell growth assay) PMID:19672306
- rbm17: rbm17delta (deletion, cell growth assay) PMID:25375137
- rcf2 (cytochrome c oxidase subunit Rcf2): rcf2delta (deletion, cell growth assay) PMID:37787768
- rdp1: rdp1delta (deletion, cell growth assay) PMID:37787768
- reb1: reb1delta (deletion, cell viability assay) PMID:34984977
- rec8: rec8delta (deletion, cell growth assay) PMID:37787768
- rep2: rep2delta (deletion, cell growth assay) PMID:24463365; rep2delta (deletion, cell growth assay) PMID:37787768
- res2: res2delta (deletion, cell growth assay) PMID:37787768
- rex1: rex1delta (deletion, cell growth assay) PMID:37787768
- rga5: rga5delta (deletion, cell growth assay) PMID:37787768
- rgp1: rgp1delta (deletion, cell growth assay) PMID:37787768
- rhn1: rhn1delta (deletion, cell growth assay) PMID:37787768
- rho2: rho2delta (deletion, cell growth assay) PMID:19672306
- rhp14: rhp14delta (deletion, cell growth assay) PMID:37787768
- rhp23: rhp23delta (deletion, cell growth assay) PMID:37787768
- ric1: ric1delta (deletion, cell growth assay) PMID:37787768
- rik1: rik1delta (deletion, cell growth assay) PMID:37787768
- rlc1: rlc1delta (deletion, cell growth assay) PMID:37787768
- rok1: rok1delta (deletion, cell growth assay) PMID:37787768
- rox3: rox3delta (deletion, cell growth assay) PMID:37787768
- rpa34: rpa34delta (deletion, cell growth assay) PMID:37787768
- rpl1101 (60S ribosomal protein uL5): rpl1101delta (deletion, cell growth assay) PMID:37787768
- rpl1102: rpl1102delta (deletion, cell growth assay) PMID:37787768
- rpl1201: rpl1201delta (deletion, cell growth assay) PMID:37787768
- rpl1202: rpl1202delta (deletion, cell growth assay) PMID:37787768
- rpl15 (60S ribosomal protein eL15): rpl15delta (deletion, cell growth assay) PMID:37787768
- rpl1601: rpl1601delta (deletion, cell growth assay) PMID:37787768
- rpl2001: rpl2001delta (deletion, cell growth assay) PMID:37787768
- rpl2402: rpl2402delta (deletion, cell growth assay) PMID:37787768
- rpl3202: rpl3202delta (deletion, cell growth assay) PMID:37787768
- rpl3703: rpl3703delta (deletion, cell growth assay) PMID:37787768
- rpl3801: rpl3801delta (deletion, cell growth assay) PMID:37787768
- rpl4301 (60S ribosomal protein eL43): rpl4301delta (deletion, cell growth assay) PMID:37787768
- rpl501: rpl501delta (deletion, cell growth assay) PMID:37787768
- rpl502: rpl502delta (deletion, cell growth assay) PMID:37787768
- rpl702: rpl702delta (deletion, cell growth assay) PMID:37787768
- rpm1: rpm1delta (deletion, cell growth assay) PMID:37787768
- rpm2: rpm2delta (deletion, cell growth assay) PMID:37787768
- rpp101 (ribosomal protein P1): rpp101delta (deletion, cell growth assay) PMID:37787768
- rpp202: rpp202delta (deletion, cell growth assay) PMID:37787768
- rps1002: rps1002delta (deletion, cell growth assay) PMID:37787768
- rps1101: rps1101delta (deletion, cell growth assay) PMID:37787768
- rps1402: rps1402delta (deletion, cell growth assay) PMID:37787768
- rps1501: rps1501delta (deletion, cell growth assay) PMID:37787768
- rps1502: rps1502delta (deletion, cell growth assay) PMID:37787768
- rps1602: rps1602delta (deletion, cell growth assay) PMID:37787768
- rps1701: rps1701delta (deletion, cell growth assay) PMID:37787768
- rps2201: rps2201delta (deletion, cell growth assay) PMID:37787768
- rps23: rps23delta (deletion, cell growth assay) PMID:37787768
- rps2402: rps2402delta (deletion, cell viability assay) PMID:34984977
- rps2502: rps2502delta (deletion, cell growth assay) PMID:37787768
- rps2601: rps2601delta (deletion, cell growth assay) PMID:37787768
- rps2802: rps2802delta (deletion, cell growth assay) PMID:37787768
- rps3001: rps3001delta (deletion, cell growth assay) PMID:37787768
- rps3002 (40S ribosomal protein eS30): rps3002delta (deletion, cell growth assay) PMID:37787768
- rps602: rps602delta (deletion, cell growth assay) PMID:37787768
- rps802: rps802delta (deletion, cell growth assay) PMID:37787768
- rqh1: rqh1delta (deletion, cell growth assay) PMID:37787768
- rqt2: rqt2delta (deletion, cell growth assay) PMID:37787768
- rrp17: rrp17delta (deletion, cell growth assay) PMID:37787768
- rsa1: rsa1delta (deletion, cell growth assay) PMID:37787768
- rsa3: rsa3delta (deletion, cell growth assay) PMID:37787768
- rsc1 (RSC complex bromodomain subunit Rsc1): rsc1delta (deletion, cell growth assay) PMID:37787768; rsc1delta (deletion, cell growth assay) PMID:18622392
- rsc4: rsc4delta (deletion, cell growth assay) PMID:18622392
- rsv1: rsv1delta (deletion, cell growth assay) PMID:37787768; rsv1delta (deletion, cell growth assay) PMID:28342076
- rsv2: rsv2delta (deletion, cell growth assay) PMID:37787768
- ryh1: ryh1delta (deletion, cell growth assay) PMID:19672306; ryh1delta (deletion, cell growth assay) PMID:37787768
- saf5: saf5delta (deletion, cell growth assay) PMID:37787768
- sal3: sal3delta (deletion, cell growth assay) PMID:37787768
- sap14: sap14delta (deletion, cell growth assay) PMID:37787768
- sbh1: sbh1delta (deletion, cell growth assay) PMID:37787768
- scd2 (Cdc42 GTPase complex scaffold subunit Scd2): scd2delta (deletion, cell growth assay) PMID:37787768
- sce3: sce3delta (deletion, cell viability assay) PMID:34984977; sce3delta (deletion, cell growth assay) PMID:25375137
- sco1: sco1delta (deletion, cell growth assay) PMID:37787768
- scs7: scs7delta (deletion, cell growth assay) PMID:37787768
- scw1: scw1delta (deletion, cell growth assay) PMID:25375137
- sdg1: sdg1delta (deletion, cell growth assay) PMID:37787768
- sdo1: sdo1delta (deletion, cell growth assay) PMID:37787768
- sea2: sea2delta (deletion, cell growth assay) PMID:37787768
- sec28: sec28delta (deletion, cell growth assay) PMID:19672306; sec28delta (deletion, cell growth assay) PMID:37787768
- sec65: sec65delta (deletion, cell growth assay) PMID:37787768
- sec67: sec67delta (deletion, cell growth assay) PMID:37787768
- sec72: sec72delta (deletion, cell growth assay) PMID:37787768
- sep1 (DNA-binding forkhead transcription factor Sep1): sep1delta (deletion, cell growth assay) PMID:37787768
- set1: set1delta (deletion, cell growth assay) PMID:37787768
- sey1: sey1delta (deletion, cell growth assay) PMID:37787768
- sft1: sft1delta (deletion, cell growth assay) PMID:19672306; sft1delta (deletion, cell growth assay) PMID:37787768
- sft2: sft2delta (deletion, cell growth assay) PMID:37787768
- sgf11: sgf11delta (deletion, cell growth assay) PMID:37787768; sgf11delta (deletion, cell growth assay) PMID:21642955
- sgf29: sgf29delta (deletion, cell growth assay) PMID:37787768; sgf29delta (deletion, cell growth assay) PMID:21642955
- sgf73: sgf73delta (deletion, cell growth assay) PMID:37787768; sgf73delta (deletion, cell growth assay) PMID:21642955
- sgp1: sgp1delta (deletion, cell growth assay) PMID:37787768
- shm1: shm1delta (deletion, cell growth assay) PMID:37787768
- sib2 (ornithine N5 monooxygenase): sib2delta (deletion, cell growth assay) PMID:19672306; sib2delta (deletion, cell growth assay) PMID:37787768
- sil1: sil1delta (deletion, cell growth assay) PMID:37787768
- sip1: sip1delta (deletion, cell growth assay) PMID:37787768
- sir1: sir1delta (deletion, cell growth assay) PMID:37787768
- ski3: ski3delta (deletion, cell growth assay) PMID:37787768
- smd3: smd3delta (deletion, cell growth assay) PMID:37787768
- sno1: sno1delta (deletion, cell growth assay) PMID:37787768
- snz1: snz1delta (deletion, cell growth assay) PMID:37787768
- spc1 (signal peptidase complex subunit Spc1): spc1delta (deletion, cell growth assay) PMID:37787768
- spc34: spc34delta (deletion, cell growth assay) PMID:19672306
- spe1: spe1delta (deletion, cell growth assay) PMID:37787768
- spe2: spe2delta (deletion, cell growth assay) PMID:37787768
- spf1: spf1delta (deletion, cell growth assay) PMID:37787768
- spn2: spn2delta (deletion, cell growth assay) PMID:37787768
- spn4: spn4delta (deletion, cell growth assay) PMID:37787768
- SPOM_SPAC1039.08: soa1delta (deletion, cell growth assay) PMID:37787768
- SPOM_SPAC13C5.05C (N-acetylglucosamine-phosphate mutase): SPAC13C5.05cdelta (deletion, cell growth assay) PMID:37787768
- SPOM_SPAC1687.17C: SPAC1687.17cdelta (deletion, cell growth assay) PMID:37787768
- SPOM_SPAC17A2.07C: SPAC17A2.07cdelta (deletion, cell growth assay) PMID:37787768
- SPOM_SPAC1805.14: SPAC1805.14delta (deletion, cell growth assay) PMID:37787768
- SPOM_SPAC186.07C: SPAC186.07cdelta (deletion, cell growth assay) PMID:37787768
- SPOM_SPAC19B12.07C: SPAC19B12.07cdelta (deletion, cell viability assay) PMID:34984977
- SPOM_SPAC1B3.20: SPAC1B3.20delta (deletion, cell growth assay) PMID:37787768
- SPOM_SPAC227.17C: rea1delta (deletion, cell growth assay) PMID:37787768
- SPOM_SPAC27E2.03C: ola1delta (deletion, cell growth assay) PMID:37787768
- SPOM_SPAC2H10.04: SPAC2H10.04delta (deletion, cell growth assay) PMID:37787768
- SPOM_SPAC30D11.14C: SPAC30D11.14cdelta (deletion, cell growth assay) PMID:25375137; SPAC30D11.14cdelta (deletion, cell growth assay) PMID:37787768
- SPOM_SPAC32A11.02C: SPAC32A11.02cdelta (deletion, cell growth assay) PMID:37787768
- SPOM_SPAC3H8.08C: SPAC3H8.08cdelta (deletion, cell growth assay) PMID:37787768
- SPOM_SPAC4A8.06C: SPAC4A8.06cdelta (deletion, cell growth assay) PMID:19672306; SPAC4A8.06cdelta (deletion, cell growth assay) PMID:37787768
- SPOM_SPAC56E4.03 (aromatic aminotransferase): SPAC56E4.03delta (deletion, cell growth assay) PMID:37787768
- SPOM_SPAC688.16 (uncharacterized protein): SPAC688.16delta (deletion, cell growth assay) PMID:37787768
- SPOM_SPAC694.02: SPAC694.02delta (deletion, cell growth assay) PMID:37787768
- SPOM_SPAC824.09C: age1delta (deletion, cell growth assay) PMID:37787768
- SPOM_SPAC8E11.05C: laa2delta (deletion, cell growth assay) PMID:37787768
- SPOM_SPAC8F11.08C: SPAC8F11.08cdelta (deletion, cell growth assay) PMID:37787768
- SPOM_SPAC9.02C: SPAC9.02cdelta (deletion, cell growth assay) PMID:37787768
- SPOM_SPAC9G1.07: SPAC9G1.07delta (deletion, cell growth assay) PMID:37787768
- SPOM_SPAC9G1.08C: phi1delta (deletion, cell growth assay) PMID:37787768
- SPOM_SPAP27G11.14C: SPAP27G11.14cdelta (deletion, cell growth assay) PMID:37787768
- SPOM_SPBC1105.01: SPBC1105.01delta (deletion, cell growth assay) PMID:37787768
- SPOM_SPBC12C2.01C (uncharacterized protein): SPBC12C2.01cdelta (deletion, cell growth assay) PMID:37787768
- SPOM_SPBC1604.04: SPBC1604.04delta (deletion, cell growth assay) PMID:37787768
- SPOM_SPBC1703.13C: mir1delta (deletion, cell growth assay) PMID:37787768
- SPOM_SPBC1778.03C (NADH pyrophosphatase): SPBC1778.03cdelta (deletion, cell growth assay) PMID:19672306
- SPOM_SPBC1778.09: SPBC1778.09delta (deletion, cell growth assay) PMID:37787768
- SPOM_SPBC17A3.06: SPBC17A3.06delta (deletion, cell growth assay) PMID:37787768
- SPOM_SPBC1861.05: SPBC1861.05delta (deletion, cell growth assay) PMID:37787768
- SPOM_SPBC18E5.08: SPBC18E5.08delta (deletion, cell growth assay) PMID:37787768
- SPOM_SPBC18E5.10: SPBC18E5.10delta (deletion, cell viability assay) PMID:34984977; SPBC18E5.10delta (deletion, cell growth assay) PMID:37787768
- SPOM_SPBC18E5.14C (uncharacterized protein): SPBC18E5.14cdelta (deletion, cell growth assay) PMID:37787768
- SPOM_SPBC1921.04C (uncharacterized protein): SPBC1921.04cdelta (deletion, cell growth assay) PMID:37787768
- SPOM_SPBC19C7.11: SPBC19C7.11delta (deletion, cell growth assay) PMID:37787768
- SPOM_SPBC1A4.04: SPBC1A4.04delta (deletion, cell growth assay) PMID:37787768
- SPOM_SPBC23G7.10C: SPBC23G7.10cdelta (deletion, cell growth assay) PMID:37787768
- SPOM_SPBC23G7.13C: SPBC23G7.13cdelta (deletion, cell growth assay) PMID:37787768
- SPOM_SPBC25B2.10: cru1delta (deletion, cell growth assay) PMID:37787768
- SPOM_SPBC2A9.14: SPBC2A9.14delta (deletion, cell growth assay) PMID:37787768
- SPOM_SPBC365.16: SPBC365.16delta (deletion, cell growth assay) PMID:37787768
- SPOM_SPBC557.02C: SPBC557.02cdelta (deletion, cell growth assay) PMID:37787768
- SPOM_SPBC56F2.05C (transcription factor): SPBC56F2.05cdelta (deletion, cell growth assay) PMID:37787768
- SPOM_SPBC660.17C: SPBC660.17cdelta (deletion, cell growth assay) PMID:37787768
- SPOM_SPBC713.07C: SPBC713.07cdelta (deletion, cell growth assay) PMID:37787768
- SPOM_SPBC887.02: SPBC887.02delta (deletion, cell growth assay) PMID:37787768
- SPOM_SPBP23A10.17 (uncharacterized protein): SPBP23A10.17delta (deletion, cell growth assay) PMID:37787768
- SPOM_SPCC1393.12: SPCC1393.12delta (deletion, cell growth assay) PMID:37787768
- SPOM_SPCC1494.08C: SPCC1494.08cdelta (deletion, cell growth assay) PMID:37787768
- SPOM_SPCC1672.11C: SPCC1672.11cdelta (deletion, cell growth assay) PMID:37787768
- SPOM_SPCC1739.01: SPCC1739.01delta (deletion, cell growth assay) PMID:25375137
- SPOM_SPCC4F11.03C: SPCC4F11.03cdelta (deletion, cell growth assay) PMID:37787768
- SPOM_SPCC594.04C: SPCC594.04cdelta (deletion, cell growth assay) PMID:19672306; SPCC594.04cdelta (deletion, cell growth assay) PMID:37787768
- SPOM_SPCC613.01: SPCC613.01delta (deletion, cell growth assay) PMID:19672306
- SPOM_SPCC622.01C: SPCC622.01cdelta (deletion, cell growth assay) PMID:37787768
- SPOM_SPCC825.01: SPCC825.01delta (deletion, cell growth assay) PMID:37787768
- SPOM_SPNCRNA.1130: SPNCRNA.1130+ (wild_type, Overexpression, cell growth assay) PMID:34984977
- SPOM_SPNCRNA.463: SPNCRNA.463delta (deletion, cell viability assay) PMID:34984977
- spt20: spt20delta (deletion, cell growth assay) PMID:21642955
- spt3: spt3delta (deletion, cell growth assay) PMID:21642955
- spt6 (transcription elongation factor Spt6): spt6-1 (partial_amino_acid_deletion, Not assayed or wild type, cell growth assay) PMID:21844224
- spt7: spt7delta (deletion, cell growth assay) PMID:21642955
- spt8 (SAGA complex subunit Spt8): spt8delta (deletion, cell growth assay) PMID:21642955
- srb11: srb11delta (deletion, cell growth assay) PMID:37787768
- sre2: sre2delta (deletion, cell growth assay) PMID:19672306; sre2delta (deletion, cell growth assay) PMID:37787768
- sro7: sro7delta (deletion, cell growth assay) PMID:37787768
- srp40: srp40delta (deletion, cell growth assay) PMID:37787768
- srs2: srs2delta (deletion, cell growth assay) PMID:37787768
- srx1: srx1delta (deletion, cell growth assay) PMID:19672306
- ssb3: ssb3delta (deletion, cell growth assay) PMID:19672306; ssb3delta (deletion, cell growth assay) PMID:37787768
- ssn6: ssn6delta (deletion, cell growth assay) PMID:37787768
- ssr4: ssr4delta (deletion, cell growth assay) PMID:37787768
- sst6 (ESCRT I complex subunit Vps23): sst6delta (deletion, cell growth assay) PMID:19672306
- ssu72: ssu72delta (deletion, cell growth assay) PMID:19672306; ssu72delta (deletion, cell growth assay) PMID:37787768
- sti1: sti1delta (deletion, cell growth assay) PMID:37787768
- sty1: sty1delta (deletion, cell growth assay) PMID:19672306
- sua1: sua1delta (deletion, cell growth assay) PMID:37787768
- sur2: sur2-L1 (amino_acid_mutation, Not assayed or wild type, cell growth assay) PMID:34114004; sur2delta (deletion, cell growth assay) PMID:37787768; sur2delta (deletion, cell growth assay) PMID:34114004
- sus1: sus1delta (deletion, cell growth assay) PMID:37787768; sus1delta (deletion, cell growth assay) PMID:21642955
- svf1: svf1delta (deletion, cell growth assay) PMID:37787768
- swc2: swc2delta (deletion, cell growth assay) PMID:37787768
- swc5: swc5delta (deletion, cell growth assay) PMID:37787768
- swd3: swd3delta (deletion, cell growth assay) PMID:37787768
- swi3: swi3delta (deletion, cell growth assay) PMID:37787768
- swi6: swi6delta (deletion, cell growth assay) PMID:37787768
- tah18: tah18delta (deletion, cell growth assay) PMID:37787768
- tam6: dmo2delta (deletion, cell growth assay) PMID:37787768
- tcg1: tcg1delta (deletion, cell growth assay) PMID:37787768
- tco89: tco89delta (deletion, cell growth assay) PMID:37787768
- tdh1: tdh1delta (deletion, cell growth assay) PMID:37787768
- tea2 (kinesin family plus-end directed microtubule motor Tea2): tea2delta (deletion, cell growth assay) PMID:37787768
- tea4: tea4delta (deletion, cell growth assay) PMID:37787768
- tgd1: gal102delta (deletion, cell growth assay) PMID:37787768
- thf1: thf1delta (deletion, cell growth assay) PMID:37787768
- thi1: thi1delta (deletion, cell growth assay) PMID:37787768
- thi201: thi201delta (deletion, cell growth assay) PMID:37787768
- thi4 (bifunctional thiamine-phosphate dipyrophosphorylase/hydroxyethylthiazole kinase): thi4delta (deletion, cell growth assay) PMID:37787768
- tho5: tho5delta (deletion, cell growth assay) PMID:37787768
- tif308: tif308delta (deletion, cell growth assay) PMID:19061185
- tif452: tif452delta (deletion, cell growth assay) PMID:37787768
- tip1: tip1delta (deletion, cell growth assay) PMID:37787768
- tit1: tit1delta (deletion, cell growth assay) PMID:37787768
- tlg2: tlg2delta (deletion, cell growth assay) PMID:37787768
- tma20: tma20delta (deletion, cell growth assay) PMID:37787768
- tma23 (ribosome biogenesis protein): tma23delta (deletion, cell growth assay) PMID:37787768
- toe1: toe1delta (deletion, cell growth assay) PMID:37787768
- tom7: tom7delta (deletion, cell growth assay) PMID:37787768
- tor1: tor1delta (deletion, cell growth assay) PMID:37787768; tor1delta (deletion, cell growth assay) PMID:41501458
- tos4: tos4delta (deletion, cell growth assay) PMID:37787768
- tpp1: tpp1delta (deletion, cell viability assay) PMID:34984977; tpp1delta (deletion, cell growth assay) PMID:19672306
- tps2: tps2delta (deletion, cell growth assay) PMID:37787768
- tra1 (SAGA complex, phosphatidylinositol pseudokinase subunit Tra1): tra1delta (deletion, cell growth assay) PMID:21642955; tra1delta (deletion, cell growth assay) PMID:31748520; tra1-Sptra2 (fusion_or_chimera, Not assayed or wild type, cell growth assay) PMID:31748520
- trm140: trm140delta (deletion, cell growth assay) PMID:37787768
- trm5: trm5delta (deletion, cell growth assay) PMID:37787768
- trm734: trm734delta (deletion, cell growth assay) PMID:37787768
- trm8: trm8delta (deletion, cell growth assay) PMID:37787768
- trx1: trx1delta (deletion, cell growth assay) PMID:19672306
- trx2: trx2delta (deletion, cell growth assay) PMID:37787768
- tup12: tup12delta (deletion, cell growth assay) PMID:37787768
- uap1: uap1delta (deletion, cell growth assay) PMID:37787768
- uba2: uba2delta (deletion, cell growth assay) PMID:37787768
- uba42: uba42delta (deletion, cell growth assay) PMID:37787768
- ubc12: ubc12delta (deletion, cell growth assay) PMID:37787768
- ubc6: ubc6delta (deletion, cell growth assay) PMID:37787768
- ubi1: ubi1delta (deletion, cell growth assay) PMID:37787768
- ubi3: ubi3delta (deletion, cell growth assay) PMID:37787768
- ubi4: ubi4delta (deletion, cell growth assay) PMID:37787768
- ubp16: ubp16delta (deletion, cell growth assay) PMID:37787768
- ubp3: ubp3delta (deletion, cell growth assay) PMID:37787768
- ubp8: ubp8delta (deletion, cell growth assay) PMID:37787768; ubp8delta (deletion, cell growth assay) PMID:21642955
- ubr1: ubr1delta (deletion, cell growth assay) PMID:37787768
- ubx2: ubx2delta (deletion, cell growth assay) PMID:37787768
- uge1: uge1delta (deletion, cell growth assay) PMID:37787768
- ulp1: ulp1delta (deletion, microscopy) PMID:11884512
- ura1: ura1delta (deletion, cell growth assay) PMID:37787768
- ura2: ura2delta (deletion, cell growth assay) PMID:37787768
- ura5: ura5delta (deletion, cell growth assay) PMID:37787768
- uri1: uri1delta (deletion, cell growth assay) PMID:37787768
- usp102: usp102delta (deletion, cell growth assay) PMID:25375137; usp102delta (deletion, cell growth assay) PMID:37787768
- utp16: utp16delta (deletion, cell growth assay) PMID:37787768
- utp502: utp502delta (deletion, cell growth assay) PMID:37787768
- vac7: vac7delta (deletion, cell growth assay) PMID:37787768
- vas2: vas2delta (deletion, cell growth assay) PMID:37787768
- vps11: vps11delta (deletion, cell growth assay) PMID:37787768
- vps17: vps17delta (deletion, cell growth assay) PMID:37787768
- vps25: vps25delta (deletion, cell growth assay) PMID:19672306; vps25delta (deletion, cell growth assay) PMID:37787768
- vps32: vps32delta (deletion, cell growth assay) PMID:19672306
- vps35: vps35delta (deletion, cell growth assay) PMID:37787768
- vps38: vps38delta (deletion, cell growth assay) PMID:37787768
- vps41: vps41delta (deletion, cell growth assay) PMID:37787768
- vps45: vps45delta (deletion, cell growth assay) PMID:37787768
- vps66: vps66delta (deletion, cell growth assay) PMID:37787768
- vps901: vps901delta (deletion, cell growth assay) PMID:37787768
- vtc4: vtc4delta (deletion, cell growth assay) PMID:37787768
- wbp4: wbp4delta (deletion, cell growth assay) PMID:25375137; wbp4delta (deletion, cell growth assay) PMID:37787768
- wdr44: wdr44delta (deletion, cell growth assay) PMID:37787768
- wee1: wee1delta (deletion, cell growth assay) PMID:37787768
- win1: win1delta (deletion, cell growth assay) PMID:37787768
- wis1: wis1delta (deletion, cell growth assay) PMID:19672306; wis1delta (deletion, cell growth assay) PMID:37787768
- wis4: wis4delta (deletion, cell growth assay) PMID:37787768
- wsp1: wsp1delta (deletion, cell growth assay) PMID:37787768
- yam8: yam8delta (deletion, cell growth assay) PMID:37787768
- yar1: yar1delta (deletion, cell growth assay) PMID:37787768
- yox1 (MBF complex corepressor Yox1): yox1delta (deletion, cell growth assay) PMID:37787768
- ypa1: ypa1delta (deletion, cell growth assay) PMID:37787768
- ypa2: ypa2delta (deletion, cell growth assay) PMID:19672306
- zip1: zip1delta (deletion, cell growth assay) PMID:37787768
- zip2: zip2delta (deletion, cell growth assay) PMID:37787768
- zrt1: zrt1delta (deletion, cell growth assay) PMID:37787768
